GM1 gangliosidosis type 3
Homo sapiens, Alliance of Genome Resources disease annotations

A GM1 gangliosidosis that is characterized by neurodegeneration and mild skeletal changes and with age at onset ranges from 3 to 30 years.

Identifier: DOID:0080489
Synonyms: adult GM1 gangliosidosis; adult-onset GM1 gangliosidosis; Gangliosidosis, Generalized GM1, Adult Type; Gangliosidosis, Generalized GM1, Chronic Type; Gangliosidosis, Generalized GM1, Type 3; Gangliosidosis, Generalized GM1, Type III
Parent terms: is a GM1 gangliosidosis
Evidence codes: IAGP association of genotype and phenotype

Associated genes (1):
- GLB1 (galactosidase beta 1): implicated, IAGP
